# mitochondrion distribution

Organism: Arabidopsis thaliana
Source: Gene Ontology annotations
Aspect: biological process
Evidence codes: IMP mutant phenotype

Any process that establishes the spatial arrangement of mitochondria between and within cells.

Genes annotated directly (1):
- NOXY2 (uncharacterized protein): involved in, IMP PMID:23370715

Further genes annotated to more specific terms (2):
NOXY38, OSB1

Identifier: GO:0048311
Synonyms: distribution of mitochondria; mitochondrial distribution
Parent terms: is a mitochondrion localization
Child terms with annotated genes: mitochondrion inheritance (1); intracellular distribution of mitochondria (1)
